Organism: Rattus norvegicus
Source: SMPDB, Enrichment Map gene sets
Note: members projected from human orthologs

Genes (19):
Acat2 Cyp51 Dhcr24 Ebp Fdft1 Fdps Ggps1 Hmgcr Hsd17b7 Idi1 Lipa Lss Msmo1 Mvd Pmvk Sc5d Soat1 Sqle Tm7sf2

Pathway: Hyper-IgD Syndrome
Identifier: SMP0000509
